Acat1
Mus musculus, miEAA, miRTarBase mature

microRNAs (11):
mmu-miR-5127, mmu-miR-302d-3p, mmu-miR-302b-3p, mmu-miR-380-3p, mmu-miR-150-5p, mmu-miR-294-3p, mmu-miR-295-3p, mmu-miR-302a-3p, mmu-miR-127-3p, mmu-miR-291a-3p, mmu-miR-105
